Organism: Gallus gallus
Source: Gene Ontology annotations
Aspect: biological process
Evidence codes: IBA biological aspect of ancestor; IEA electronic annotation

Genes annotated directly (4):
- AP3D1 (adaptor related protein complex 3 delta 1 subunit): involved in, IBA
- SYNGR1 (synaptogyrin 1): involved in, IBA
- SYNGR2 (synaptogyrin 2): involved in, IBA
- TOR1A (torsin family 1 member A): involved in, IEA

Further genes annotated to more specific terms (4):
STX19, STX11, SNAP29, SNAP25

GO term: synaptic vesicle membrane organization
A process that is carried out at the cellular level which results in the assembly, arrangement of constituent parts, or disassembly of the membrane surrounding a synaptic vesicle.
Identifier: GO:0048499
Synonyms: synaptic vesicle membrane organisation
Parent terms: is a membrane organization; part of endomembrane system organization
Child terms with annotated genes: synaptic vesicle fusion to presynaptic active zone membrane (4)
